Organism: Danio rerio
Source: FishEnrichr library GO Biological Process GeneRIF Predicted zscore
Set type: genes predicted for the term from their co-expression with genes already linked to it

Genes (92):
mylipa, plk1, flna, ncapd2, myh9a, flt1, p2rx4a, ajuba, irag2, apln, asz1, pik3c2b, bmb, micall2a, avd, heatr1, ccnb1, cnp, rock2a, lnx2b, mcc, hmmr, dtl, cdt1, caprin2,
pitpnaa, rab8a, mkks, jmjd6, aspm, eng, sox7, tmem88a, tgfb1b, cyp11a1.1, top2a, gadd45ab, slc16a3b, tie1, mt2, micall2b, tmprss4a, lmo7b, gfi1b, ninl, dnmt1, pard6gb, anln, ctsba, tpm3,
mid1ip1l, ctnna1, tnpo2a, ippk, brca2, ca15b, epcam, sox19b, lpp, plxnb2a.1, itpr3, racgap1, vegfc, aurka, llgl1, sass6, smyd5, ahctf1, rbpja, bmp16, bmp15, kif11, pak4, septin9a, sox18,
fn1b, msna, cdh5, slc25a25a, cdh1, vclb, ehd1b, hells, manf, ccnb2, chd8, kdrl, stab2, dysf, gspt1l, urb2, ncaph

Gene list: arginine metabolic process (GO:0006525)
